Organism: Homo sapiens
Source: miEAA, NPInter precursor

microRNAs (1):
- hsa-mir-6838

microRNA set: SDCCAG8
